Organism: Homo sapiens
Source: Harmonizome dataset GO Biological Process Annotations 2025
Set type: biological process
Association: gene-biological process associations from curated gene annotations
Measurement: association by literature curation

Genes (51):
ADRB3, AGTR2, AGXT, ANXA1, CALCRL, CCL2, CCR1, CHRM1, CHRM2, CHRM3, CHRM4, CHRM5, DHX34, DRD1, DRD4, GALR3, HRH2, HRH3, HRH4, HTR1A, HTR1B, HTR1D, HTR1E, HTR1F, HTR2A,
HTR2B, HTR2C, HTR4, HTR5A, HTR6, HTR7, LHCGR, LPAR3, MC1R, MC2R, MC3R, MC5R, MTNR1A, MTNR1B, NPY, NPY1R, OPRD1, OPRM1, OR10J5, PCDHA4, PCDHA6, PTGIR, PTH1R, TSHR, VIPR1,
XCR1

Gene list: G protein-coupled receptor signaling pathway, coupled to cyclic nucleotide second messenger
Link: http://amigo.geneontology.org/amigo/term/GO:0007187
